# Embryo_Heim07_40genes_ChangedBasallyRIP140

Organism: Homo sapiens
Source: GeneSigDB
Tissue: Embryo
Study organism: Human
Platform: affy_U133Plus2
Source paper: PMID 17880687, Table21

Table 2. Genes changed basally with RIP140 siRNA

Genes (27):
ZNF655, C18orf54, FOLR1, MALAT1, SLC39A14, PCBP2, XKR6, NRIP1, HECTD1, ZFR, SMAD5, B3GAT3, PTBP2, ESCO1, BACH1, RAB3B, FNIP1, GCNT2, PGGT1B, RBAK, GPD2, DCX, UFM1, ZNF660, CDC42,
UBE2W, UHMK1
